Mycoplasmoides pneumoniae FH: curated Gene Ontology annotations
Source: UniProt-GOA
Evidence codes: EXP inferred from experiment

3'-5' DNA helicase activity (molecular function, GO:0043138)
- pcrAs (ATP-dependent DNA helicase PcrA-short): enables, EXP PMID:23894687

5'-3' DNA helicase activity (molecular function, GO:0043139)
- pcrAs: enables, EXP PMID:23894687

ATP hydrolysis activity (molecular function, GO:0016887)
- pcrAs: enables, EXP PMID:23894687
- ruvB (Holliday junction branch migration complex subunit RuvB): enables, EXP PMID:21949077
